# box C/D methylation guide snoRNP complex

Organism: Mus musculus
Source: Gene Ontology annotations
Aspect: cellular component
Evidence codes: IBA biological aspect of ancestor; IDA direct assay; IEA electronic annotation; IMP mutant phenotype; ISO sequence orthology; ISS sequence or structural similarity

A ribonucleoprotein complex containing a box C/D type RNA that is capable of ribose-2'-O-methylation of target RNAs. Box C/D type RNAs are widespread in eukaryotes and in Archaea, suggesting that an RNA-based guide mechanism for directing specific RNA 2'-O-ribose methylations was present in the common ancestor of Archaea and Eukarya.

Genes annotated directly (7):
- Fbl (fibrillarin): part of, IBA; IEA; ISO
- Fbll1 (fibrillarin-like 1): part of, IDA PMID:39570315; IBA; IEA; ISO
- Nolc1 (nucleolar and coiled-body phosphoprotein 1): part of, ISO
- Nop56 (NOP56 ribonucleoprotein): part of, IEA; ISS; IBA; ISO
- Nop58 (NOP58 ribonucleoprotein): part of, IEA; ISS; IBA; ISO
- Rrp9 (ribosomal RNA processing 9, U3 small nucleolar RNA binding protein): part of, IEA; ISO
- Snu13 (SNU13 homolog, small nuclear ribonucleoprotein (U4/U6.U5)): part of, IMP PMID:11842104; IBA; IEA; ISO

Identifier: GO:0031428
Synonyms: box C/D snoRNP ribose 2'-O methylase complex
Parent terms: is a box C/D RNP complex
